NONMMUG004077
Mus musculus, miEAA, NPInter precursor

microRNAs (6):
- mmu-mir-148a
- mmu-mir-148b
- mmu-mir-152
- mmu-mir-212
- mmu-mir-29a
- mmu-mir-34a
